Set: PMC7187888 F6
Species: Homo sapiens
Database: Enrichr library PFOCR Pathways 2023
Study: PMC7187888
Set type: genes read from a pathway figure of a published paper
Resource: https://pfocr.wikipathways.org/

Genes (9):
HIF1A NRF1 PDK1 PDK4 PPARA RXRA TFAM UCP2 VHL
